regulation of locomotion
Drosophila melanogaster, Gene Ontology annotations

Any process that modulates the frequency, rate or extent of locomotion of a cell or organism.

Identifier: GO:0040012
Parent terms: is a regulation of biological process
Regulates: regulates locomotion
Child terms with annotated genes: negative regulation of locomotion (16); positive regulation of locomotion (68); regulation of forward locomotion (1); regulation of chemotaxis (26); regulation of locomotion involved in locomotory behavior (2); regulation of cell motility (91)
Aspect: biological process
Evidence codes: IEA electronic annotation; IGI genetic interaction; IMP mutant phenotype

Genes annotated directly (3):
- homer (homer): involved in, IMP PMID:11784787
- unc-104 (uncoordinated-104): involved in, IMP PMID:23770702; IEA
- CASK (CASK): involved in, IGI with Nrx-1 PMID:19379781; IMP PMID:19379781

Further genes annotated to more specific terms (121):
Vang, sli, Tie, par-1, Sin3A, Tbh, Rheb, sima, msn, CG32066, Ptpmeg, pbl, Rho1, stl, mbc, PlexB, Catsup, ttk, tai, Rab1, tap, unc-5, Hrb27C, slbo, Rac2,
shg, Pu, kis, NetA, vn, mys, Pvf3, egr, Ten-m, sqh, mir-2b-1, CG14535, CG3638, zip, bsk, Diap1, Sema2a, Kat60, Fhos, Rac1, bnl, sl, Dscam1, kay, mmy,
puc, ptc, grk, Shc, Krn, Evi5, InR, Orc3, lola, Ppt1, robo1, Bug22, kuz, fz, hep, Pvr, fra, NetB, Cbl, Gli, chic, robo2, Akt, Hr51, vir,
Sema2b, raptor, Trim9, LRP1, chico, Sema5c, Egfr, Lrt, Ktl, mir-969, Hrs, ena, sktl, spi, Ten-a, RhoL, Ama, CG33111, Wnt5, aop, Rap2l, PlexA, pk, Pvf2, Pi3K92E,
Stam, Pvf1, ple, Elp3, Rme-8, spri, hh, Sema1b, Sema1a, htl, stan, dsh, CG44774, AMPKalpha, slmb, scb, S6k, ths, LanA, Uev1A, mTor
